Disease: neutropenia
Species: Rattus norvegicus
Database: Rat Genome Database disease ontology annotations
Description: A decrease in the number of NEUTROPHILS found in the blood.
Identifier: DOID:1227
Synonyms: DECREASED TOTAL NEUTROPHIL COUNT; neutropenias
Parent terms: is a agranulocytosis
Child terms with annotated genes: severe congenital neutropenia (21); poikiloderma with neutropenia (1); congenital myelofibrosis with anemia, neutropenia, developmental delay, and ocular abnormalities (1); 3-methylglutaconic aciduria type 7 (2); X-linked dyserythropoietic anemia (1); cyclic hematopoiesis (3); Severe Chronic Neutropenia (1); Drug-induced Neutropenia (23); WHIM Syndrome (1); Lazy Leukocyte Syndrome (1); Nonimmune Chronic Idiopathic Neutropenia, Adult (2); Febrile Neutropenia (9); XEROSIS AND GROWTH FAILURE WITH IMMUNE AND PULMONARY DYSFUNCTION SYNDROME (1)
Evidence codes: IAGP association of genotype and phenotype; IDA direct assay; IMP mutant phenotype; ISO sequence orthology; ISS sequence or structural similarity

Genes annotated directly (44):
- Cic (capicua transcriptional repressor): ISO from ClinVar
- Rnf128 (ring finger protein 128): ISO from ClinVar PMID:25741868
- Xrcc4 (X-ray repair cross complementing 4): ISO from ClinVar PMID:25741868
- Fcgr2a (Fc gamma receptor 2A): ISO PMID:11295474
- Tnfrsf10b (TNF receptor superfamily member 10b): ISO from CTD PMID:19652058
- Tonsl (tonsoku-like, DNA repair protein): ISO from ClinVar PMID:25741868
- Stat2 (signal transducer and activator of transcription 2): susceptibility, ISO PMID:19200137
- Tnf (tumor necrosis factor): ISO PMID:15986200
- Hoxd13 (homeo box D13): ISO from CTD PMID:27725143
- Tpmt (thiopurine S-methyltransferase): ISO from CTD PMID:18662289
- C5 (complement C5): IDA PMID:10188960; ISO PMID:10516626
- Tcirg1 (T-cell immune regulator 1, ATPase H+ transporting V0 subunit A3): ISO from ClinVar PMID:25741868
- C5ar1 (complement C5a receptor 1): IDA PMID:10516626
- Pik3ca (phosphatidylinositol-4,5-bisphosphate 3-kinase, catalytic subunit alpha): ISO from ClinVar
- Elane (elastase, neutrophil expressed): ISO from ClinVar PMID:10581030; ISO from CTD PMID:17436313
- Sash3 (SAM and SH3 domain containing 3): ISO from ClinVar PMID:25741868
- Aars2 (alanyl-tRNA synthetase 2, mitochondrial): ISO from ClinVar PMID:25741868
- Rps14 (ribosomal protein S14): ISO from CTD PMID:27725143
- Tpp2 (tripeptidyl peptidase 2): ISO from ClinVar PMID:25741868
- Fcgr2b (Fc gamma receptor 2B): ISO from CTD PMID:10848805
- Nup98 (nucleoporin 98 and 96 precursor): ISO from CTD PMID:27725143
- Nudt15 (nudix hydrolase 15): ISS from MouseDO
- Il1b (interleukin 1 beta): ISO from CTD PMID:1884014
- Stat3 (signal transducer and activator of transcription 3): IAGP PMID:22591296
- Csf3 (colony stimulating factor 3): ISO PMID:10654961; ISO from CTD PMID:11712802
- Abcb1a (ATP binding cassette subfamily B member 1A): ISO from CTD PMID:16950614
- Nfkb1 (nuclear factor kappa B subunit 1): ISO from ClinVar PMID:25741868
- Slc35a2 (solute carrier family 35 member A2): ISO from ClinVar PMID:25741868
- Dpyd (dihydropyrimidine dehydrogenase): ISO from CTD PMID:12562666
- Vps13b (vacuolar protein sorting 13 homolog B): ISO from ClinVar PMID:15141358
- Jagn1 (jagunal vesicle mediated transporter 1): ISO from CTD PMID:25129144
- Mthfr (methylenetetrahydrofolate reductase): ISO from CTD PMID:19391036
- F10 (coagulation factor X): ISO from ClinVar PMID:12028042
- Smarcd2 (SWI/SNF related BAF chromatin remodeling complex subunit D2): ISO from CTD PMID:28369036
- Ptafr (platelet-activating factor receptor): treatment, IMP PMID:3011900
- Slc34a1 (solute carrier family 34 member 1): ISO from ClinVar PMID:25741868
- Mapk8ip3 (mitogen-activated protein kinase 8 interacting protein 3): ISO from ClinVar
- Gstt1 (glutathione S-transferase theta 1): susceptibility, ISO PMID:19555437
- Ap3b1 (adaptor related protein complex 3 subunit beta 1): ISO PMID:12125811
- Csf2 (colony stimulating factor 2): ISO from CTD PMID:11264156 | treatment, ISO PMID:10832225
- Gfi1 (growth factor independent 1 transcriptional repressor): ISO PMID:11810106; ISO PMID:22684987
- Mki67 (marker of proliferation Ki-67): ISO PMID:22092365
- Itgam (integrin subunit alpha M): IMP PMID:8835801
- Ugt1a1 (UDP glucuronosyltransferase family 1 member A1): ISO from CTD PMID:17549067

Further genes annotated to more specific terms (45):
Gata6 Wdr1 G6pc3 Usb1 Cyp3a9 Gstp1 Cxcr4 Clpb Vma22 Was Srp54a Sec61a1 Gata1 RT1-Bb Vps45 Ercc6 Ccl2 Hax1 Tert Rbsn Pip4k2b Cpt2 Pold1 Fcgr3a Ercc1
Cxcr2 Hivep2 Cyp2c79 Srpra Ace Abcc2 Dbr1 Csf3r Slco1b2 Itpa Fcho1 Ercc2 Srp68 Mbl2 Tek Tp53 Arv1 Mdm2 Sod2 Il1a
